SELENOH (Homo sapiens): relations recorded in MSigDB transcription factor motif sets

SELENOH has its expression controlled by CBFA2T2; CBFA2T3; PAX5; RUNX1.